# dendrite terminus

Organism: Mus musculus
Source: Gene Ontology annotations
Aspect: cellular component
Evidence codes: IBA biological aspect of ancestor; IDA direct assay; IMP mutant phenotype; ISO sequence orthology

A structure at the distal end of a dendrite adapted to carry out a specific function, e.g. dendriole.

Genes annotated directly (9):
- Drd4 (dopamine receptor D4): located in, ISO
- Gpr179 (G protein-coupled receptor 179): is active in, IMP PMID:24114537 | located in, IDA (part of ON-bipolar cell) PMID:22689652
- Grk3 (G protein-coupled receptor kinase 3): located in, ISO
- Ift20 (intraflagellar transport 20): located in, IDA (part of retina horizontal cell; part of retina) PMID:20368623; IDA (part of retinal bipolar neuron; part of retina) PMID:20368623
- Ift52 (intraflagellar transport 52): located in, IDA (part of retina horizontal cell; part of retina) PMID:20368623; IDA (part of retinal bipolar neuron; part of retina) PMID:20368623
- Ift57 (intraflagellar transport 57): located in, IDA (part of retina horizontal cell; part of retina) PMID:20368623; IDA (part of retinal bipolar neuron; part of retina) PMID:20368623
- Rgs11 (regulator of G-protein signaling 11): located in, IDA (part of ON-bipolar cell) PMID:22689652
- Rgs7 (regulator of G protein signaling 7): located in, IDA (part of ON-bipolar cell) PMID:22689652
- Slc32a1 (solute carrier family 32 (GABA vesicular transporter), member 1): is active in, IBA | located in, IDA (part of retinal rod cell) PMID:12115694

Further genes annotated to more specific terms (18):
Src Mapk8ip1 Map2 Cobl Smo Calb2 L1cam Grm1 Omp Hsp90ab1 Trpc2 Cyfip1 Ptch1 Cdkl5 Taok2 Rtn4 Hsp90aa1 Adcy3

Identifier: GO:0044292
Synonyms: dendrite terminal; terminal specialization of a dendrite
Parent terms: is a cellular anatomical structure; part of dendrite
Child terms with annotated genes: dendriole (2); dendritic growth cone (13); dendritic knob (3)
